Organism: Homo sapiens
Source: Probes & Drugs

Targets (5):
- KCNN3 (potassium calcium-activated channel subfamily N member 3): cellular pActivity 5.57
- TP53 (tumor protein p53): biochemical pActivity 5.0
- RAB9A (RAB9A, member RAS oncogene family): biochemical pActivity 5.2
- RORC (RAR related orphan receptor C): biochemical pActivity 4.8
- SMN1 (survival of motor neuron 1, telomeric): biochemical pActivity 5.1

Compound: PD217052
